Organism: Homo sapiens
Source: DisGeNET, all sources
Class: Mental or Behavioral Dysfunction

Score 0.1 to 0.3 (29):
HTR2A, COMT, C9orf72, DRD3, AKT1, ARSA, CHI3L1, CYP27A1, EIF2B1, GBA1, HLA-DQB1, MTHFR, PPP2R2B, PRNP, PSAP, SNCB, SNCA, SYN2, EIF2B4, EIF2B3, EIF2B2, EIF2B5, SLC25A13, APOL2, DISC2,
JPH3, RTN4R, APOL4, DAOA

Score below 0.1, mostly text-mined (33):
- APOE (apolipoprotein E)
- SLC6A4 (solute carrier family 6 member 4)
- DRD4 (dopamine receptor D4)
- NRG3 (neuregulin 3)
- DRD2 (dopamine receptor D2)
- GABRB3 (gamma-aminobutyric acid type A receptor subunit beta3)
- PAH (phenylalanine hydroxylase)
- BCHE (butyrylcholinesterase)
- BCL2 (BCL2 apoptosis regulator)
- BDNF (brain derived neurotrophic factor)
- CDR1 (cerebellar degeneration related 1)
- GABRA1 (gamma-aminobutyric acid type A receptor subunit alpha1)
- GRIA1 (glutamate ionotropic receptor AMPA type subunit 1)
- HAL (histidine ammonia-lyase)
- NRG1 (neuregulin 1)
- HTR6 (5-hydroxytryptamine receptor 6)
- IL1B (interleukin 1 beta)
- MAOB (monoamine oxidase B)
- MAPT (microtubule associated protein tau)
- NDP (norrin cystine knot growth factor NDP)
- P4HB (prolyl 4-hydroxylase subunit beta)
- ABCB1 (ATP binding cassette subfamily B member 1)
- CCL11 (C-C motif chemokine ligand 11)
- SLC2A2 (solute carrier family 2 member 2)
- SLC6A3 (solute carrier family 6 member 3)
- SLC30A3 (solute carrier family 30 member 3)
- ALDH1L1 (aldehyde dehydrogenase 1 family member L1)
- TBC1D9 (TBC1 domain family member 9)
- PRND (prion like protein doppel)
- PADI1 (peptidyl arginine deiminase 1)
- PDIA2 (protein disulfide isomerase family A member 2)
- RTN4RL1 (reticulon 4 receptor like 1)
- ECT (centralopathic epilepsy)

Disease: Delusions
UMLS: C0011253
